Gene list: positive regulation of protein acetylation
Species: Homo sapiens
Database: Harmonizome dataset GO Biological Process Annotations 2025
Description: Any process that activates or increases the frequency, rate or extent of protein acetylation. (Gene Ontology, GO_1901985)
Link: http://amigo.geneontology.org/amigo/term/GO:1901985
Set type: biological process
Association: gene-biological process associations from curated gene annotations
Measurement: association by literature curation

Genes (10):
BMAL1 CEP295 DIP2A DIP2B FAM161A KAT5 PRKAA1 PRKAA2 TAOK1 XBP1
